# SPso4L

Organism: Caenorhabditis elegans
Source: Alliance of Genome Resources curated wild-type expression

Socket of male copulatory spicule

Genes expressed here (1):
- dbl-1 (Protein dbl-1): (Nematoda Life Stage, in situ reporter) PMID:9847238

Identifier: WBbt:0004950
Parent terms: is a SPsoL
